# gamma-delta T cell activation (GO:0046629)

Organism: Homo sapiens
Source: miEAA, GO Annotations indirect mature

microRNAs (237):
hsa-let-7c-5p, hsa-miR-103a-2-5p, hsa-miR-106b-5p, hsa-miR-1227-3p, hsa-miR-122b-3p, hsa-miR-1234-3p, hsa-miR-1238-3p, hsa-miR-1249-5p, hsa-miR-1273h-5p, hsa-miR-1278, hsa-miR-129-1-3p, hsa-miR-129-2-3p, hsa-miR-1297, hsa-miR-1304-3p, hsa-miR-1306-5p, hsa-miR-140-3p, hsa-miR-141-5p, hsa-miR-1468-3p, hsa-miR-149-3p, hsa-miR-150-5p, hsa-miR-155-5p, hsa-miR-17-5p, hsa-miR-1827, hsa-miR-186-3p, hsa-miR-188-5p,
hsa-miR-1910-3p, hsa-miR-1915-3p, hsa-miR-197-3p, hsa-miR-204-5p, hsa-miR-20a-5p, hsa-miR-20b-5p, hsa-miR-21-3p, hsa-miR-211-5p, hsa-miR-2392, hsa-miR-2467-3p, hsa-miR-26a-5p, hsa-miR-26b-5p, hsa-miR-296-3p, hsa-miR-302a-3p, hsa-miR-302b-3p, hsa-miR-302c-3p, hsa-miR-302d-3p, hsa-miR-302e, hsa-miR-3074-3p, hsa-miR-3074-5p, hsa-miR-30b-3p, hsa-miR-31-5p, hsa-miR-3124-3p, hsa-miR-3135b, hsa-miR-3145-5p,
hsa-miR-3147, hsa-miR-3151-3p, hsa-miR-3155a, hsa-miR-3155b, hsa-miR-3160-3p, hsa-miR-3183, hsa-miR-3192-3p, hsa-miR-3192-5p, hsa-miR-323b-3p, hsa-miR-329-3p, hsa-miR-335-5p, hsa-miR-342-3p, hsa-miR-346, hsa-miR-34a-3p, hsa-miR-3612, hsa-miR-3613-3p, hsa-miR-3617-3p, hsa-miR-362-3p, hsa-miR-3622a-3p, hsa-miR-3622b-3p, hsa-miR-3652, hsa-miR-3660, hsa-miR-3689a-3p, hsa-miR-3689b-3p, hsa-miR-3689c,
hsa-miR-3691-3p, hsa-miR-3692-3p, hsa-miR-372-3p, hsa-miR-373-3p, hsa-miR-375-3p, hsa-miR-377-5p, hsa-miR-383-3p, hsa-miR-383-5p, hsa-miR-3929, hsa-miR-3938, hsa-miR-3941, hsa-miR-3942-3p, hsa-miR-3977, hsa-miR-411-5p, hsa-miR-425-3p, hsa-miR-4252, hsa-miR-4257, hsa-miR-4293, hsa-miR-4310, hsa-miR-4328, hsa-miR-4425, hsa-miR-4430, hsa-miR-4433a-3p, hsa-miR-4465, hsa-miR-4478,
hsa-miR-4487, hsa-miR-450b-3p, hsa-miR-4510, hsa-miR-4524a-3p, hsa-miR-4524b-3p, hsa-miR-4525, hsa-miR-4526, hsa-miR-4537, hsa-miR-455-3p, hsa-miR-4649-3p, hsa-miR-4684-5p, hsa-miR-4691-5p, hsa-miR-4695-5p, hsa-miR-4707-3p, hsa-miR-4716-5p, hsa-miR-4722-5p, hsa-miR-4723-3p, hsa-miR-4726-3p, hsa-miR-4728-5p, hsa-miR-4738-3p, hsa-miR-4755-5p, hsa-miR-4768-3p, hsa-miR-4768-5p, hsa-miR-4772-3p, hsa-miR-4772-5p,
hsa-miR-4779, hsa-miR-4780, hsa-miR-4781-5p, hsa-miR-4786-5p, hsa-miR-484, hsa-miR-485-5p, hsa-miR-490-3p, hsa-miR-5006-3p, hsa-miR-5010-5p, hsa-miR-5088-5p, hsa-miR-5089-5p, hsa-miR-5196-3p, hsa-miR-519d-3p, hsa-miR-520a-3p, hsa-miR-520b-3p, hsa-miR-520c-3p, hsa-miR-520d-3p, hsa-miR-520e-3p, hsa-miR-520f-3p, hsa-miR-520g-3p, hsa-miR-520h, hsa-miR-544b, hsa-miR-548ae-3p, hsa-miR-548ah-3p, hsa-miR-548aj-3p,
hsa-miR-548am-3p, hsa-miR-548aq-3p, hsa-miR-548j-3p, hsa-miR-548p, hsa-miR-548x-3p, hsa-miR-558, hsa-miR-5695, hsa-miR-603, hsa-miR-6083, hsa-miR-6086, hsa-miR-6090, hsa-miR-6127, hsa-miR-6129, hsa-miR-6130, hsa-miR-6133, hsa-miR-619-5p, hsa-miR-623, hsa-miR-636, hsa-miR-6499-3p, hsa-miR-650, hsa-miR-6501-3p, hsa-miR-6504-3p, hsa-miR-6511a-5p, hsa-miR-6513-3p, hsa-miR-6513-5p,
hsa-miR-6516-5p, hsa-miR-665, hsa-miR-670-3p, hsa-miR-6728-5p, hsa-miR-6736-3p, hsa-miR-6746-5p, hsa-miR-6749-3p, hsa-miR-6764-5p, hsa-miR-6765-3p, hsa-miR-6769b-3p, hsa-miR-6771-5p, hsa-miR-6778-3p, hsa-miR-6779-5p, hsa-miR-6780a-5p, hsa-miR-6780b-3p, hsa-miR-6785-5p, hsa-miR-6787-3p, hsa-miR-6792-3p, hsa-miR-6797-5p, hsa-miR-6798-5p, hsa-miR-6799-5p, hsa-miR-6805-5p, hsa-miR-6808-5p, hsa-miR-6809-3p, hsa-miR-6815-3p,
hsa-miR-6817-3p, hsa-miR-6823-5p, hsa-miR-6832-3p, hsa-miR-6832-5p, hsa-miR-6833-3p, hsa-miR-6840-3p, hsa-miR-6846-5p, hsa-miR-6847-5p, hsa-miR-6848-5p, hsa-miR-6849-3p, hsa-miR-6856-3p, hsa-miR-6866-3p, hsa-miR-6873-3p, hsa-miR-6883-5p, hsa-miR-6884-5p, hsa-miR-6886-3p, hsa-miR-6890-3p, hsa-miR-6893-5p, hsa-miR-7106-5p, hsa-miR-7107-5p, hsa-miR-7110-3p, hsa-miR-7111-3p, hsa-miR-7152-5p, hsa-miR-7154-5p, hsa-miR-7157-5p,
hsa-miR-7160-5p, hsa-miR-7162-3p, hsa-miR-760, hsa-miR-769-3p, hsa-miR-7851-3p, hsa-miR-7977, hsa-miR-8060, hsa-miR-8062, hsa-miR-8485, hsa-miR-873-5p, hsa-miR-93-5p, hsa-miR-940
